GO term: beta-tubulin binding
Species: Mus musculus
Database: Gene Ontology annotations
Description: Binding to the microtubule constituent protein beta-tubulin.
Identifier: GO:0048487
Synonyms: beta tubulin binding
Parent terms: is a tubulin binding
Aspect: molecular function
Evidence codes: IBA biological aspect of ancestor; IDA direct assay; IEA electronic annotation; IPI physical interaction; ISO sequence orthology; ISS sequence or structural similarity

Genes annotated directly (18):
- Uxt (ubiquitously expressed prefoldin like chaperone): enables, IEA; ISO; ISS PMID:10087202
- Racgap1 (Rac GTPase-activating protein 1): enables, ISS; IEA; ISO
- Map1s (microtubule-associated protein 1S): enables, IEA; ISO; ISS PMID:15528209
- Ift74 (intraflagellar transport 74): enables, IEA; ISS; IBA; ISO
- Capzb (capping actin protein of muscle Z-line subunit beta): enables, IPI with Tubb3 (has input Tubb3) PMID:19806181
- Ndel1 (nudE neurodevelopment protein 1 like 1): enables, IDA PMID:18331715
- Fgf13 (fibroblast growth factor 13): enables, IDA PMID:22726441
- Emd (emerin): enables, IBA; IEA; ISO
- Tbcd (tubulin-specific chaperone d): enables, IEA; ISS; IBA; ISO
- Ranbp10 (RAN binding protein 10): enables, IDA PMID:18347012
- Lrpprc (leucine-rich PPR-motif containing): enables, ISS; IEA; ISO
- Tbca (tubulin cofactor A): enables, IEA
- Cimap3 (ciliary microtubule associated protein 3): enables, IDA PMID:20643351; IEA; ISO
- Gja1 (gap junction protein, alpha 1): enables, IDA (occurs in brain) PMID:15084279
- Hdac6 (histone deacetylase 6): enables, IDA PMID:12606581
- Dnai7 (dynein axonemal intermediate chain 7): enables, IDA PMID:17974961; ISO; IBA
- Appl1 (adaptor protein, phosphotyrosine interaction, PH domain and leucine zipper containing 1): enables, ISS; IEA; ISO
- Syt11 (synaptotagmin XI): enables, IPI with UniProtKB:Q6P9T8 (occurs in type B pancreatic cell) PMID:24882364

Genes annotated directly: enables, ISO (9):
- Dlec1 (deleted in lung and esophageal cancer 1)
- Pdcd5 (programmed cell death 5)
- Vapb (vesicle-associated membrane protein, associated protein B and C)
- Sncg (synuclein, gamma)
- B4galt1 (UDP-Gal:betaGlcNAc beta 1,4- galactosyltransferase, polypeptide 1)
- Clxn (calaxin)
- Sncb (synuclein, beta)
- Akap1 (A kinase anchor protein 1)
- Snca (synuclein, alpha)

Genes annotated directly: enables, IEA; ISO (9):
Arl8b, Bbs4, Cct5, Gabarap, Gjb6, Pacrg, Pex14, Smc3, Taok1

Genes annotated directly: enables, ISO; IEA (5):
Adnp Trpv4 Slc6a2 Rgs2 Htt

Genes annotated directly: enables, ISS; ISO (4):
- Spast (spastin)
- Ttll7 (tubulin tyrosine ligase-like family, member 7)
- Bcas3 (BCAS3 microtubule associated cell migration factor)
- Eml4 (echinoderm microtubule associated protein like 4)
